Organism: Drosophila melanogaster
Source: FlyEnrichr library GO Biological Process 2018
Set type: genes annotated to a Gene Ontology biological process

Genes (12):
- Bsg (Basigin)
- clu (clueless)
- Dhc64C (Dynein heavy chain 64C)
- Drp1 (Dynamin related protein 1)
- fzo (fuzzy onions)
- Khc (Kinesin heavy chain)
- Marf (Mitochondrial assembly regulatory factor)
- milt (milton)
- Miro (Mitochondrial Rho)
- Msp300 (Muscle-specific protein 300 kDa)
- Pink1 (PTEN-induced putative kinase 1)
- Rim2 (Replication in mitochondria 2)

Gene set: mitochondrion localization (GO:0051646)
